Relations of Homo sapiens KCNK9 in curated interaction databases, through Pathway Commons

KCNK9 interacts with COPB1 (BioGRID) [PMID 23772394]; SFN (HPRD) [PMID 12433946]; YWHAB (BioGRID/HPRD) [PMID 12433946, 23772394]; YWHAE (HPRD) [PMID 12433946]; YWHAG (HPRD) [PMID 12433946]; YWHAH (HPRD) [PMID 12433946]; YWHAQ (HPRD) [PMID 12433946]; YWHAZ (HPRD) [PMID 12433946].